Organism: Rattus norvegicus
Source: Alliance of Genome Resources disease annotations
Evidence codes: IEA electronic annotation

Associated genes (2):
- Ror2 (receptor tyrosine kinase-like orphan receptor 2): implicated via orthology, IEA based on ROR2 (Hsa), Ror2 (Mmu)
- Prickle1 (prickle planar cell polarity protein 1): implicated via orthology, IEA based on Prickle1 (Mmu)

Disease: autosomal recessive Robinow syndrome
A Robinow syndrome characterized by autosomal recessive inheritance of severe skeletal dysplasia characterized by dysmorphic facial features, including frontal bossing, hypertelorism, and broad nose, short-limbed dwarfism, vertebral segmentation, and genital hypoplasia that has material basis in homozygous or compound heterozygous mutations in the ROR2 gene on chromosome 9q22.
Identifier: DOID:0060764
Synonyms: costovertebral segmentation defect-mesomelia syndrome; COSTOVERTEBRAL SEGMENTATION DEFECT WITH MESOMELIA; RRS
Parent terms: is a autosomal recessive disease; is a Robinow syndrome; is a Maxillofacial Abnormalities
